GO term: wax biosynthetic process
Species: Rattus norvegicus
Database: Gene Ontology annotations
Description: The chemical reactions and pathways resulting in the formation of wax, which includes C16 and C18 fatty acids.
Identifier: GO:0010025
Synonyms: wax anabolism; wax biosynthesis; wax formation; wax synthesis
Parent terms: is a wax metabolic process; is a fatty acid derivative biosynthetic process
Aspect: biological process
Evidence codes: IEA electronic annotation; ISO sequence orthology; ISS sequence or structural similarity

Genes annotated directly (3):
- Awat2 (acyl-CoA wax alcohol acyltransferase 2): acts upstream of or within, ISO
- Far1 (fatty acyl CoA reductase 1): involved in, ISS; ISO
- Far2 (fatty acyl CoA reductase 2): involved in, IEA
